# HMBOX1 (homeobox containing 1) (part 2 of 2)

Organism: Homo sapiens
Source: UniBind robust binding sites
Method: ChIP-seq peaks with a well-placed motif match, within 1000 bases of a transcription start site; from most of the collection's experiments

Genes with a site, most supported first, continued:
VASP, AP2S1, NAPA, ENSG00000278999, GRWD1, SULT2B1, SPHK2, RPL18, RASIP1, HSD17B14, PPP1R15A, BAX, FTL, RPS11, PTOV1, PTOV1-AS1, MIR4751, KCNC3, CLEC11A, AC011473.1, CTU1, SIGLECL1, ENSG00000268957, ZNF175, ENSG00000289967,
ZNF841, PPP2R1A, ERVV-2, ENSG00000270347, HMGN1P32, SEPTIN7P8, MYADM, ENSG00000228323, RPS9, AC245052.1, ENSG00000224579, LAIR1, GP6, EPS8L1, AC010327.5, AC010327.7, ENSG00000279063, ZSCAN5A, ZSCAN5A-AS1, ENSG00000266907, AC006116.6, ZNF776, ZSCAN22, LOC105372480, ENSG00000232098,
ENSG00000269032, RPS7, LOC124907726, ENSG00000236790, ENSG00000225642, ID2-AS1, LOC105373418, ODC1, ENSG00000257135, PDIA6, ROCK2, RNA5SP85, ENSG00000239899, MIR548S, NBAS, RN7SKP168, TTC32, ENSG00000271991, LAPTM4A, ENSG00000223734, HS1BP3, UBXN2A, SF3B6, ITSN2, NCOA1,
CENPO, DNAJC27, DNAJC27-AS1, SELENOI, ADGRF3, AC013403.2, CAD, MPV17, GTF3C2, GTF3C2-AS2, ZNF513, NRBP1, KRTCAP3, GCKR, ZNF512, ENSG00000259080, CCDC121, GPN1, MRPL33, BABAM2, RBKS, MIR4263, FOSL2, RNA5SP89, TRMT61B,
SNORD53, SNORD53B, CLIP4, YPEL5, MEMO1, BIRC6, AL133243.3, TTC27, LOC100271832, RASGRP3, EIF2AK2, NDUFAF7, CEBPZ, LINC03063, ENSG00000290100, ATL2, LINC02613, HNRNPLL, GALM, SRSF7, GEMIN6, SOS1, MAP4K3, MAP4K3-DT, LINC01914,
COX7A2L, MTA3, THADA, LRPPRC, ENSG00000288707, PREPL, CAMKMT, SRBD1, LINC02583, RN7SKP119, MSH2, FBXO11, LOC100506235, FOXN2, PSME4, ACYP2, AC008280.3, TSPYL6, AC092839.2, ENSG00000289627, EML6, RTN4, RPS27A, CLHC1, MTIF2,
CCDC88A, VRK2, AC068193.1, ENSG00000225226, PUS10, PEX13, AHSA2P, XPO1, LOC100422418, LOC107985767, ENSG00000289855, UGP2, ENSG00000289943, AC012368.1, LINC00309, LINC02579, ENSG00000226756, SERTAD2, ENSG00000288986, LINC01800, SPRED2, LOC105369167, PPP3R1, PPP3R1-AS1, AC017083.1,
APLF, NFU1, ENSG00000229948, AAK1, GMCL1, PCBP1-AS1, PCBP1, C2orf42, TIA1, SNRPG, ENSG00000235035, ADD2, TEX261, ENSG00000258881, MCEE, MPHOSPH10, DYSF, TPRKB, STAMBP, BOLA3, BOLA3-DT, MOB1A, INO80B, INO80B-WBP1, MIR5000,
GCFC2, AC005034.6, CTNNA2, ENSG00000228225, SUCLG1, AC022210.2, LINC01964, RETSAT, ELMOD3, CAPG, SH2D6, MAT2A, PARTICL, VAMP8, VAMP5, RNF181, ENSG00000288858, ST3GAL5, IMMT, AC009309.1, MRPL35, CHMP3, CD8A, RNU2-63P, LOC105374852,
ENSG00000232508, EIF2AK3, EIF2AK3-DT, ENSG00000204685, TMEM127, LOC105373496, KANSL3, LMAN2L, COX5B, UNC50, COA5, TXNDC9, EIF5B, CHST10, PDCL3, MAP4K4, IL1R2, IL33R, IL18RAP, AC007278.1, ENSG00000277527, LOC100631243, TGFBRAP1, FHL2, AC018802.2,
GCC2, LIMS1, GCC2-AS1, CCDC138, AC017002.6, ENSG00000278962, CHCHD5, SLC20A1, ENSG00000237753, CKAP2L, IL1A, IL37, ACTR3, AC110769.2, ACTR3-AS1, INSIG2, PTPN4, EPB41L5, RALB, RNU4ATAC, ENSG00000265451, CLASP1, NIFK-AS1, NIFK, LINC01823,
ENSG00000288524, MAP3K2, MAP3K2-DT, IWS1, LIMS2, RNY4P7, WDR33, SAP130, RAB3GAP1, MANEALP1, DARS1, DARS1-AS1, QTMAN, ZEB2, ENSG00000287115, MMADHC, MMADHC-DT, NMI, RIF1, ARL5A, NR4A2, GPD2, GALNT5, ERMN, CYTIP,
ACVR1, ENSG00000213189, BAZ2B, BAZ2B-AS1, TANK, ENSG00000224467, PSMD14, PSMD14-DT, STK39, DHRS9, SSB, METTL5, ERICH2, ENSG00000234350, CYBRD1, SLC25A12, HAT1, CDCA7, AC010894.3, ENSG00000279884, WIPF1, ATF2, MIR933, AC096649.1, ATP5MC3,
NRAL, AC074286.1, HNRNPA3, AC079305.3, MIR4444-1, NFE2L2, MIR6512, AGPS, AGPS-DT, IFT70B, PDE11A, RBM45, OSBPL6, CHROMR, CWC22, UBE2E3, NCKAP1, DUSP19, ZC3H15, ITGAV, TFPI, GULP1, SLC40A1, SLC39A10, STK17B,
HECW2-AS1, GTF3C3, SF3B1, RNU6-1029P, COQ10B, MOB4, PLCL1, SGO2, NIF3L1, PPIL3, NDUFB3, HYCC2, CFLAR, CASP10, CASP8, ALS2, CDK15, MTND3P17, MTATP6P17, MTCO3P17, CARF, WDR12, FASTKD2, MDH1B, ENSG00000223725,
CCNYL1, ENSG00000228111, PIKFYVE, SPAG16, ENSG00000196096, LINC01963, RNA5SP120, TMBIM1, CTDSP1, STK16, GLB1L, DNAJB2, AC114803.1, STK11IP, LOC105373888, ENSG00000231802, ENSG00000233751, ACSL3, ENSG00000234193, CUL3, RHBDD1, ENSG00000290086, TRIP12, FBXO36, CAB39,
SNORA75, SNORD20, DGKD, AC013726.1, UBE2F, SCLY, IFT54, GPC1, CAPN10, CAPN10-DT, GPR35, CSNK2A1, RSPO4, NSFL1C, SIRPG-AS1, ZNF343, ENSG00000256566, CPXM1, AL356414.1, LINC01433, RPS4XP2, PRNP, TMEM230, CDS2, PCNA,
ENSG00000233578, CRLS1, MKKS, LOC128706666, AL050403.2, BTBD3, ESF1, NDUFAF5, KIF16B, AL049794.2, SNORD17, SNX5, MGME1, CFAP61, CRNKL1, KIZ, XRN2, ENSG00000279164, GZF1, AL035252.5, HM13-IT1, ABALON, BCL2L1, TTLL9, AL121583.1,
AL035071.2, ITCH, ENSG00000289720, CDC42P1, PIGU, ENSG00000279253, EIF6, ENSG00000235214, GDF5, CEP250, MIR1289-1, FER1L4, RBM39, ENSG00000289872, CNBD2, AL035420.1, AL035420.3, TGIF2, DLGAP4-AS1, RBL1, AL136172.1, LOC100419562, RPN2, MROH8, ENSG00000235044,
TTI1, RPRD1B, RALGAPB, ZHX3, ENSG00000288843, SGK2, IFT52, Z98752.4, RN7SL443P, HNF4A-AS1, TOMM34, SDC4, RNU6ATAC38P, TP53RK, ENSG00000271784, EYA2, LOC100131496, ZMYND8, ENSG00000289848, NCOA3, SNAP23P1, SNORD12, ENSG00000277967, ZFAS1, UBE2V1,
AL161937.1, LINC01275, RN7SL672P, PARD6B, ENSG00000236352, MIR4756, AURKA, CSTF1, PCK1, RAB22A, GNAS, SYCP2, TCFL5, PCMTD2, AC079801.1, SAMSN1, LOC105372738, RBMX2P1, USP25, C21orf91, MIR548XHG, ENSG00000233236, MIR155, ATP5PF, GABPA,
APP, ENSG00000156273, BACH1-IT3, GRIK1-AS3, SOD1, ENSG00000234509, IFNAR2, IFNAR2-IL10RB, ENSG00000223799, IL10RB, IFNAR1, ENSG00000289238, TMEM50B, DNAJC28, GART, SON, ENSG00000237945, ENSG00000249209, ENSG00000159216, AP000688.3, MORC3, AP000692.2, CLDN14-AS1, ENSG00000289221, TTC3,
VPS26C, AP001412.1, DYRK1A, AP001437.1, KCNJ6, DSCR4, DSCR8, ENSG00000289445, ENSG00000238141, ENSG00000255568, LCA5L, SH3BGR, MIR6508, NDUFV3, ENSG00000289546, TRAPPC10, ENSG00000289857, ADARB1, SSR4P1, AP001469.3, DIP2A, ENSG00000289421, PRMT2, BCL2L13, ATP6V1E1,
PEX26, AC016027.1, ENSG00000288683, AC004471.1, CDC45, CLDN5, TXNRD2, COMT, TANGO2, SNAP29, PI4KA, CRKL, ENSG00000284060, SLC7A4, ENSG00000291240, YDJC, RNA5SP493, ENSG00000289564, MAPK1, IGLVIV-65, ENSG00000253823, IGLV11-55, ZNF280B, ZNF280A, IGLV3-19,
RSPH14, MIF, MYO18B, HPS4, SRRD, ENSG00000275942, ENSG00000277941, Z99774.1, MIATNB, ENSG00000276991, RN7SL162P, ZNRF3-AS1, RHBDD3, EWSR1, ZMAT5, ENSG00000289846, ENSG00000249590, RNU6-564P, AC004832.4, AC004832.5, ENSG00000230137, PES1, TCN2, SMTN, LIMK2,
PIK3IP1, ENSG00000228839, EIF4ENIF1, AL096701.4, PISD, DEPDC5, ENSG00000227813, YWHAH-AS1, RTCB, Z82244.1, APOL6, RBFOX2, APOL4, APOL1, MYH9, FOXRED2, ANKRD54, MIR658, MICALL1, C22orf23, AL022322.1, CSNK1E, JOSD1, GTPBP1, ATF4,
GRAP2, SACK1F, TNRC6B, ENSG00000261202, SGSM3, MRTFA, MIR4766, RBX1, RANGAP1, ENSG00000184068, SREBF2, CENPM, NDUFA6, PACSIN2, SCUBE1-AS1, CDPF1, LINC02925, SCO2, ENSG00000273272, ENSG00000289947, ITPR1, EGOT, LOC124906209, BHLHE40-AS1, ARL8B,
EDEM1, AC026202.3, THUMPD3-AS1, SETD5, RPUSD3, FANCD2, ENSG00000291078, LOC102723663, RPL13AP27, VGLL4, TAMM41, MTCO1P5, MKRN2, RAF1, ENSG00000290072, MRPS25, CAPN7, COL6A4P1, SH3BP5-AS1, RNU6-454P, ANKRD28, DPH3, OXNAD1, ENSG00000270739, RBISP6,
TBC1D5, LOC105376975, RAB5A, EFHB, SGO1, ENSG00000231304, ENSG00000265028, RARB, NGLY1, SLC4A7, CMC1, AZI2, ZCWPW2, ENSG00000283563, LOC124900559, CMTM6, DYNC1LI1, ENSG00000223899, GLB1, TMPPE, UBP1, CLASP2, PDCD6IP, PDCD6IP-DT, AC011816.2,
LRRFIP2, GOLGA4, GOLGA4-AS1, PLCD1, OXSR1, RNU6-1227P, RPSA, AC099332.1, ENSG00000223797, RPL14, ZNF620, SS18L2, SEC22C, ENSG00000289558, NKTR, ZBTB47, POMGNT2, ABHD5, C3orf86P, EXOSC7, ZDHHC3, LIMD1, SACM1L, ENSG00000230530, CCRL2,
CCR5AS, ENSG00000288718, CCDC12, SNORD13P3, KIF9, KLHL18, ENSG00000280173, SCAP, DHX30, VPS26BP1, PLXNB1, TREX1, CELSR3, ENSG00000228350, ARIH2, ARIH2OS, NDUFAF3, DALRD3, USP4, MST1R, AC105935.1, GNAI2, AC096920.1, CISH, MAPKAPK3,
RAD54L2, TWF2-DT, PHF7, NEK4, ACTR8, SELENOK, ENSG00000289063, APPL1, HESX1, DENND6A, DENND6A-DT, CFAP20DC, ENSG00000243295, CADPS, ATXN7, PRICKLE2, KBTBD8, AC020655.1, SUCLG2, SUCLG2-DT, MITF, SAMMSON, FOXP1, FOXP1-AS1, UBE2Q2P9,
CCDC137P1, LINC00870, AC112219.2, AC134508.2, SHQ1, GXYLT2, GBE1, CGGBP1, LOC128031834, PROS1, NSUN3, DHFR2, TBC1D23, TFG, ENSG00000175841, TRMT10C, PCNP, ZBTB11, ZBTB11-AS1, RDUR, BBX, IFT57, MYH15, CIP2A, DZIP3,
SLC35A5, ATG3, CCDC80, CD200R1, RMP64, NEPRO-AS1, SPICE1, ENSG00000285943, ATP6V1A, NAA50, AC108693.2, GRAMD1C, IGSF11, TMEM39A, TIMMDC1, ENSG00000272662, CD80, ADPRH, ENSG00000272967, COX17, LRRC58, BTNL12P, AC126182.3, FSTL1, ENSG00000240774,
NDUFB4, POLQ, FAM162A, WDR5B, WDR5B-DT, ENSG00000242531, SLC49A4, HSPBAP1, CCDC14, SNX4, RUVBL1, RAB7A, ACAD9, ACAD9-DT, AC108673.3, MBD4, IFT122, TMCC1, COL6A5, ENSG00000250592, ASTE1, NEK11, NUDT16, NUDT16-DT, UBA5,
CDV3, MSL2, PCCB, STAG1, STAG1-DT, SLC35G2, AC096992.2, ENSG00000214283, PIK3CB, MRPS22, COPB2, COPB2-DT, ATP1B3, PLS1, ENSG00000241592, U2SURP, U2SURP-AS1, DIPK2A, ENSG00000279320, PLSCR1, AC093001.2, AC108751.4, RNF13, PFN2, ENSG00000240477,
ERICH6, ERICH6-AS1, CLRN1, ENSG00000289315, MBNL1, AC026347.1, ENSG00000289885, ENSG00000290079, MME, SLC33A1, ENSG00000284952, LOC105374174, GMPS, SSR3, LEKR1, LINC02029, LINC00881, CCNL1, AC092944.1, RSRC1, KPNA4, KRT8P12, MTND4LP10, ENSG00000242178, AC078795.1,
ENSG00000244039, PHC3, PLD1, FNDC3B, TNFSF10, ENSG00000224611, TBL1XR1, LINC00501, PIK3CA, PIK3CA-DT, KCNMB3, ZNF639, MFN1, ACTL6A, TTC14, TTC14-DT, ENSG00000244199, ATP11B, ENSG00000240063, B3GNT5, ENSG00000289859, PARL, ENSG00000283765, ABCC5-AS1, EIF2B5,
ENSG00000272721, ABCF3, PSMD2, AC107294.1, AC107294.3, NMRAL2P, LINC02052, DNAJB11, TBCCD1, ENSG00000197099, EIF4A2, AC112907.3, AC112907.1, MCF2L2P1, ENSG00000289971, ENSG00000233565, ST6GAL1, MASP1, ENSG00000228952, BCL6, CCDC50, UTS2B, ENSG00000229155, ENSG00000225742, ENSG00000271483,
LSG1, XXYLT1, ACAP2, RPL24P6, RN7SL73P, SDHAP2, TFRC, LINC00885, ENSG00000289219, PCYT1A, RN7SL738P, ZDHHC1P1, NAA50P2, AC092933.2, ENSG00000232065, DLG1, DLG1-AS1, RNU6-821P, ENSG00000226435, ENSG00000291192, SLC26A1, NOP14, GRK4, TMEM128, ENSG00000289032,
MRFAP1, MRFAP1L2, LINC02482, ACOX3, TRMT44, WDR1, LOC100129344, LOC100422637, ZBED11, ENSG00000288606, QDPR, LAP3, MED28, MED28-DT, LCORL, DHX15, PI4K2B, SEPSECS, ENSG00000281501, SEL1L3, RBPJ, LOC124900179, ENSG00000286212, LINC01258, TLR6,
KLHL5, LIAS, RPL9, SMIM14, SMIM14-DT, ENSG00000205794, RHOH, LINC02265, RPL37P14, RBM47, SLC30A9, AC106052.1, ATP8A1, ENSG00000260519, GNPDA2, SLAIN2, DANCR, LOC107986281, SRD5A3-AS1, TMEM165, NMU, EXOC1L, CEP135, ENSG00000283156, ENSG00000290817,
PAICS, PPAT, SRP72, ENSG00000289393, REST, RNA5SP527, UBA6, UBA6-DT, TMPRSS11F, TMPRSS11B, ENSG00000249985, AC021146.12, ODAM, ENAM-AS1, RUFY3, MOB1B, MOB1B-AS1, DCK, ADAMTS3, COX18, ANKRD17, RASSF6, ENSG00000250339, CXCL2, ENSG00000289241,
EREG, PARM1-AS1, ODAPH, G3BP2, USO1, ENSG00000229717, CCNI, ENSG00000289496, CNOT6L, ENSG00000289379, MRPL1, LOC101928893, HIGD1AP13, AC112253.1, ENSG00000239793, BMP2K, AC092542.1, ENSG00000248408, ANTXR2, RPSAP39, FGF5, RASGEF1B, LIN54, COQ2, HELQ,
MRPS18C, WDFY3, WDFY3-AS2, ENSG00000284968, AFF1, HSD17B11, HERC6, FAM13A, SNCA, SNCA-AS1, ENSG00000248817, PDLIM5, EIF4E, RNU7-149P, METAP1, MIR3684, ENSG00000250496, SLC39A8, NFKB1, AF213884.3, ENSG00000224207, MANBA, UBE2D3, ENSG00000246560, CISD2,
CENPE, AC004069.1, TBCK, AIMP1, HADH, CYP2U1-AS1, LEF1, LEF1-AS1, RNU6-431P, ETNPPL, CASP6, PLA2G12A, ELOVL6, ENSG00000288913, ENSG00000243280, AP1AR, ENSG00000260526, USP53, ENSG00000178636, MAD2L1, ENSG00000250938, EXOSC9, AC053545.1, BBS12, ENSG00000224786,
AFG2A, NUDT6, LOC124900774, TUBAP10, ANKRD50, ENSG00000289869, INTU, HSPA4L, AC093591.2, MFSD8, PGRMC2, AC078850.2, ENSG00000280711, JADE1, ENSG00000248795, RN7SL382P, NDUFC1, NAA15, RAB33B, RAB33B-AS1, ENSG00000201533, ENSG00000290022, USP38, USP38-DT, GAB1,
SMARCA5, GUSBP5, OTUD4, MIR7849, SLC10A7, ENSG00000288998, RNU7-194P, RNA5SP168, LRBA, RN7SL446P, FBXW7, ENSG00000248571, TMEM154, TRIM2, ENSG00000288637, MND1, TMEM131L, ENSG00000280140, TMEM144, ENSG00000249901, ETFDH, C4orf46, PSME2P3, ENSG00000248552, TMA16,
RNY4P17, NEK1, CLCN3, GALNTL6, GALNT7, GALNT7-DT, ENSG00000290017, HMGB2, ENSG00000288728, SAP30-DT, HAND2-AS1, FBXO8, CEP44, NEIL3, WWC2-AS1, TRAPPC11, RWDD4, LINC02363, AC099343.2, ENSG00000271538, CASP3, PRIMPOL, CENPU, SLED1, ACSL1,
AC084871.1, MIR3945HG, SNX25, CFAP97, ANKRD37, ENSG00000272297, LOC124900931, AC012640.1, ENSG00000271980, MARCHF6-DT, MARCHF6, ENSG00000250106, DAP, DAP-DT, OTULIN, OTULIN-DT, RETREG1, ENSG00000250984, C5orf22, DROSHA, GOLPH3, ENSG00000272086, NPR3, ENSG00000250914, RAI14,
RAD1, BRIX1, DNAJC21, MIR580, NADK2, SLC1A3, NUP155, EGFLAM-AS4, RICTOR, ENSG00000289196, C9, DAB2, ENSG00000289699, PRKAA1, ENSG00000288911, CARD6, FBXO4, AC008875.3, ENSG00000286656, ENSG00000289206, AC008875.1, ANXA2R, ANXA2R-AS1, ENSG00000177738, ZBTB35,
NNT, ENSG00000248092, MRPS30, MRPS30-DT, ENSG00000249069, IL6ST, IL6ST-DT, ANKRD55, RNA5SP184, SETD9, AC008937.1, GPBP1, DEPDC1B, ENSG00000287434, ENSG00000251279, AC008877.1, KIF2A, ENSG00000288643, IPO11, ADAMTS6, PPWD1, CENPK, NLN, SGTB, ERBIN,
MAST4, ENSG00000229666, PIK3R1, AC093248.1, ENSG00000249352, CENPH, ENSG00000280187, CCDC125, TAF9, MRPS27, ZNF366, TNPO1, AC008972.1, BTF3, ENSG00000272525, ENSG00000288883, HEXB, HMGCR, AC008897.2, CERT1, IQGAP2, S100Z, ZBED3-AS1, TBCA, AP3B1,
LOC124901013, TENT2, ENSG00000248794, AC104118.1, XRCC4, TMEM167A, RNU6-620P, COX7C, ENSG00000284078, RASA1, MEF2C, MEF2C-AS1, CETN3, POLR3G, MBLAC2, LYSMD3, LUCAT1, ARRDC3-AS1, ARRDC3, NR2F1, SLF1, KIAA0825, AC025766.1, ENSG00000249175, RFESD,
RHOBTB3, GLRX, ELL2, AC104123.1, FABP5P5, CAST, ERAP2, LNPEP, RPS9P3, PAM, GIN1, PPIP5K2, MACIR, PDZPH1P, NUDT12, ENSG00000289260, FER, PJA2, STARD4, STARD4-AS1, NREP, APC, YTHDC2, DTWD2, DMXL1,
TNFAIP8, HSD17B4, TUBAP15, ZNF474, ENSG00000247311, LINC02201, SNX24, CSNK1G3, GRAMD2B, PRRC1, ISOC1, LYRM7, RAPGEF6, FNIP1, ENSG00000273217, ENSG00000279584, SLC22A5, MIR3936HG, LINC02863, LEAP2, AFF4, AFF4-DT, TCF7, SKP1, PPP2CA,
MIR3661, ENSG00000272772, RNU6-757P, VTRNA2-1, Vault-3, SMAD5, ENSG00000274934, ENSG00000275646, ENSG00000277524, BRD8, KIF20A, RPL7P19, SIL1, ENSG00000280987, SNHG4, SNORA74D, MATR3, RNU5B-4P, STING1, ENSG00000249689, UBE2D2, H3P25, LOC124900193, PURA, CYSTM1,
ANKHD1-DT, WDR55, HARS2, HARS1, VTRNA1-2, VTRNA1-3, TAF7, ENSG00000288095, AC005618.1, PCDHGA3, PCDHGB1, AC005618.3, PCDHGB3, NR3C1, SH3RF2, GRXCR2, LARS1, MIR584, SH3TC2, SH3TC2-DT, GRPEL2, ENSG00000285736, MIR145, GM2A, AC011374.2,
ATOX1, MFAP3, FAM114A2, LARP1, MRPL22, THG1L, LSM11, RNF145, SLU7, PTTG1, CCNG1, ENSG00000254186, HMMR, NUDCD2, MAT2B, LOC102546299, SPDL1, LCP2, LINC01366, ENSG00000288615, NPM1, FBXW11, ENSG00000288799, AC008429.3, CREBRF,
BOD1, CPEB4, KIAA1191, UIMC1, ENSG00000248996, RUFY1, CANX, MGAT1, LINC00847, HEIH, LINC01962, AC008443.4, AC008443.9, MIR4638, TRIM41, GMDS, GMDS-DT, SERPINB6, LINC01011, ENSG00000271361, ENSG00000288612, RIPK1, ENSG00000272277, BPHL, SLC22A23,
TGILR, RPS25P7, AL138831.2, ENSG00000288904, PRP4K, AL138831.1, AL162718.3, SSR1, RIOK1, CAGE1, EEF1E1, LOC105374910, ENSG00000265818, GCNT2, GCNT2P1, PAK1IP1, C6orf52, MAK, SYCP2L, SMIM13, LOC100130357, ENSG00000145979, ENSG00000289257, GFOD1, ENSG00000237786,
SIRT5, RNF182, ENSG00000289958, JARID2, ENSG00000271888, ENSG00000287626, ENSG00000217078, GMPR, ENSG00000289863, FAM8A1, ENSG00000286885, ENSG00000272269, NUP153, KIF13A, E2F3, ENSG00000289981, CDKAL1, LOC105374971, ALDH5A1, C6orf62, ENSG00000288851, LINC02828, GMNN, CMAHP, H2AC1,
H2BC1, SLC17A2, TRIM38, H3C2, H2AC4, H1-2, ENSG00000291336, H2BC4, H2AC6, H2BC6, ENSG00000283064, H2AC7, H2BC7, ENSG00000282988, H4C5, H2BC8, H2AC8, H1-3, H2AC9P, H3C7, H4C8, ENSG00000289447, H3C9P, ENSG00000290055, HMGN4,
LOC105374988, LINC00240, H2BC11, H2AC11, ENSG00000290032, H4C9, H2BC12, MIR3143, H2AC12, ZNF391, ZNF184, AL021918.5, AL021918.3, H2BC13, H2AC13, ENSG00000217862, H4C12, H2BC15, H2AC15, OR2W4P, ZNF165, AL358933.1, ZSCAN16-AS1, ZKSCAN8, ZSCAN9,
ENSG00000289467, ZSCAN31, ZSCAN12, ENSG00000286819, Z98745.2, GPX5, ENSG00000225173, ENSG00000224157, ENSG00000204709, POLR1H, POLR1HASP, ENSG00000278773, TRIM26, RPP21, ENSG00000229068, HLA-E, PRR3, MRPS18B, PPP1R10, MDC1, TUBB, FLOT1, ENSG00000272273, ENSG00000275906, HCG27,
AL662844.4, MICA, MCCD1, RPL15P4, NFKBIL1, ATP6V1G2, ATP6V1G2-DDX39B, NCR3, APOM, BAG6, ABHD16A, DDAH2, CLIC1, VWA7, ENSG00000289637, HSPA1B, ENSG00000289829, NEU1, FKBPL, PRRT1, PPT2, RNF5, AGPAT1, HLA-DMB, BRD2,
AL645941.1, SLC39A7, RXRB, HCG25, B3GALT4, KIFC1, PHF1, CUTA, SMIM29-AS1, RPL7P25, ILRUN, ZNF76, RPL10A, LOC124901310, FKBP5, ARMC12, ENSG00000232909, MAPK14, SRSF3, CCDC167, ZFAND3-DT, GLO1, ENSG00000231150, TUBBP9, NFYA,
OARD1, TREML2, USP49, CCND3, ATP6V0CP3, BICRAL, RPL7L1, PEX6, MRPL2, KLC4, MAD2L1BP, LOC105375070, AL157371.1, LINC02537, ENSG00000231881, TMEM63B, MRPL14, SUPT3H, CRISP3, CRISP1, DEFB133, ENSG00000289276, GSTA3, LOC128092246, CILK1,
KILH, LINC01564, BAG2, ENSG00000226803, ENSG00000227706, AL713998.4, ENSG00000237643, SMAP1, ENSG00000239626, SLC17A5, COX7A2, ENSG00000217488, SH3BGRL2, TENT5A, LINC02542, IBTK, PGM3, RWDD2A, PRSS35, CYB5R4, TBX18, SNHG5, SNORD50B, ENSG00000213204, CFAP206,
SLC35A1, AKIRIN2, PNRC1, CASP8AP2, UFL1, ENSG00000233797, AL033379.1, RN7SL509P, PNISR, ENSG00000228506, TSTD3P, CCNC, LIN28B, PREP, ENSG00000284999, ATG5, RNU6-527P, PDSS2, ENSG00000272476, ENSG00000279398, SESN1, CEP57L1, CCDC162P, CD164, AL359711.2,
RPF2, FCF1P10, FRK, DSE, TSPYL4, TSPYL1, ENSG00000234117, DCBLD1, CEP85L, FAM184A, SMPDL3A, TPD52L1, HDDC2, NCOA7, ECHDC1, LAMA2, ARHGAP18, SAMD3, EPB41L2, ENPP3, RNU4-18P, ENSG00000200895, ENSG00000219532, SLC18B1, RPS12,
LINC00326, AL355881.1, SGK1, LOC124901407, AHI1, AHI1-DT, PDE7B-AS1, BCLAF1, LOC124901408, ENSG00000216519, MAP7, MAP7-AS1, ENSG00000286646, PEX7, IFNGR1, TNFAIP3, AL591468.2, ENSG00000226004, ENSG00000229922, LOC102723690, PEX3, ADAT2, RNA5SP221, PHACTR2, ENSG00000257065,
ZC2HC1B, EPM2A, AL023806.1, SHPRH, RAB32, ENSG00000289851, STXBP5-AS1, STXBP5, LOC124901426, LATS1, ENSG00000201628, ENSG00000219747, ZBTB2, ENSG00000217372, FBXO5, AL080276.2, MIR3692, SNX9, SNX9-AS1, TMEM181, SYTL3, EZR, EZR-AS1, AL627422.2, LINC02901,
SOD2, SNORA20, LOC112267969, AGPAT4, QKI, AL356123.1, AFDN, WDR27, C6orf120, ENSG00000285733, PHF10, AL354892.1, AL354892.2, PDCD2, AC093627.7, GPR146, ELFN1-AS1, MIR4648, GNA12, AP5Z1, TNRC18, AC092171.4, KDELR2, ZNF12, LOC107986763,
C1GALT1, ENSG00000236712, COXFA4, AC007029.1, SCIN, ARL4A, ENSG00000271253, ETV1, CRPPA, SOSTDC1, AC073333.1, SNX13, ENSG00000279048, MIR1183, IL6, IL6-AS1, KLHL7, ENSG00000230658, IGF2BP3, TRA2A, ENSG00000234999, CYCS, ENSG00000290106, CBX3, HNRNPA2B1,
SNX10, HIBADH, TAX1BP1, TAX1BP1-AS1, CREB5, MTURN, AC007036.1, MIR550A1, MIR550B1, ENSG00000281593, AC004691.1, LSM5, NT5C3A, DPY19L1, ENSG00000287249, EEPD1, STARD3NL, VPS41, MPLKIP, SUGCT, SUGCT-AS1, AC010132.4, PSMA2, ENSG00000256646, ENSG00000229497,
GCK, PPIA, H2AZ2, MIR4657, PURB, AC004854.2, SNHG15, HUS1, AC020743.2, IKZF1, GRB10, SEC61G, SEC61G-DT, PSPH, CHCHD2, ZNF138, CCT6P1, LINC03006, CCT6A2P, TMEM248, POM121, AC211476.2, TBL2, GTF2I, PHTF2,
DMTF1, DMTF1-AS1, DBF4, SLC25A40, CLDN12, ENSG00000273299, GATAD1, TMBIM7P, PEX1, CDK6, CDK6-AS1, HEPACAM2, VPS50, ENSG00000225898, BET1, MIR591, SEM1, TRRAP, ZNF394, ZKSCAN5, PPP1R35, PPP1R35-AS1, EPHB4, SLC12A9, SLC12A9-AS1,
ENSG00000224415, DNAJC2, PSMC2, ENSG00000228393, KMT2E, ENSG00000239569, ENSG00000242154, AC004917.1, LINC02577, RNA5SP236, PIK3CG, HBP1, CBLL1, CBLL1-AS1, PNPLA8, DNAJB9, THAP5, LRRN3, IMMP2L, IFRD1, LSMEM1, LOC107986837, TES, ENSG00000279086, CAV2-DT,
CAV2, AC106873.1, ENSG00000004866, ST7-AS2, LINC02476, CPED1, WNT16, ASB15, LMOD2, RNU6-11P, POT1, ENSG00000224897, ENSG00000280347, SND1, ENSG00000289434, GARIN1A, RNA5SP242, RNA5SP243, CALU, TNPO3, TPI1P2, AHCYL2, STRIP2, LINC-PINT, MKLN1-AS,
CHCHD3, BPGM, TMEM140, RPL15P11, STMP1, RNU6-1154P, ENSG00000289600, CREB3L2-AS1, ENSG00000214815, TRIM24, RNU6-1272P, IFT56, LUC7L2, AC083880.1, ENSG00000270512, SLC37A3, ADCK2, BRAF, MRPS33, AGK, AGK-DT, AC004918.4, AC006974.2, CUL1, EZH2,
ENSG00000286171, AC073140.2, RNY3, RNY1, GHET1, ENSG00000239719, KRABD3, REPIN1, ZNF775, KCNH2, AGAP3, ACTR3B, ENSG00000214106, DNAJB6, CLN8, KBTBD11-OT1, ARHGEF10, MCPH1, MCPH1-DT, AGPAT5, ENSG00000248538, ENSG00000253695, PINX1, FDFT1, AC069185.1,
CTSB, DLC1, VPS37A, CNOT7, FGL1, PCM1, ASAH1, ENSG00000245281, LOC105379311, PPP3CC, CHILL1, ENTPD4, ENSG00000253390, ENSG00000253483, LOC105379327, ENSG00000289461, NKX3-1, AC107373.2, KCTD9, CDCA2, PPP2R2A, BNIP3L, TRIM35, PTK2B, ENSG00000289323,
LOC100130612, AC021678.2, ZNF395, RNU6-178P, AC025871.3, INTS9, HMBOX1, LOC107986935, LEPROTL1, ENSG00000289334, MBOAT4, GSR, UBXN8, POFUT3, AP006545.3, AC087362.1, ADAM9, TM2D2, LOC124900271, VDAC3, THAP1, ENSG00000286837, SPIDR, RB1CC1, ENSG00000288818,
TCEA1, RNU6ATAC32P, ENSG00000287301, SDCBP, AC105150.1, CA8, CHD7, ASPH, GGH, RRS1, RRS1-DT, MYBL1, VCPIP1, C8orf44-SGK3, C8orf44, SGK3, ENSG00000245910, PPP1R42, CSPP1, COPS5, LOC105375888, ENSG00000213003, STAU2, LY96, PEX2,
ENSG00000288756, LOC101927040, ZFAND1, CHMP4C, CA1, AC100801.1, ATP6V0D2, WWP1, PARAIL, RIPK2, NBN, ENSG00000253394, RNA5SP273, TMEM64, LOC124906712, SLC26A7, FLJ46284, RBM12B, RBM12B-DT, RBM12B-AS1, TMEM67, FSBP, RAD54B, VIRMA, VIRMA-DT,
CCNE2, CFAP418, CFAP418-AS1, UQCRB, UQCRB-AS1, CPQ, MTDH, AP002982.2, LAPTM4B, MATN2, RPL30, ENSG00000288752, VPS13B, VPS13B-DT, YWHAZ, SLEAR, ENSG00000202360, ZNF706, AP001330.4, AP001330.1, NCALD, MIR5680, AP002907.1, ENSG00000253633, ODF1,
ENSG00000289653, RPL5P24, MTND1P5, SLC25A32, DCAF13, ENSG00000253477, ENSG00000285982, RIMS2, LRP12, ENSG00000240271, ZFPM2, ENSG00000251003, OXR1, ENSG00000253582, ANGPT1, EIF3E, EMC2, LOC101927413, NUDCD1, ENY2, EIF3H, TAF2, AP005717.2, DSCC1, AC068228.3,
SACK1A, C8orf76, NTAQ1, FBXO32, FER1L6-AS1, AC100871.2, RNF139, RNF139-DT, NDUFB9, TATDN1, LINC00964, LOC105375743, SQLE-DT, RN7SL329P, TRIB1, AC024681.2, LINC02912, MIR1205, MIR1207, PVT1, MIR1208, ENSG00000254275, AC011257.1, ENSG00000229140, MIR7848,
MIR30B, AC083843.2, ENSG00000280326, AGO2, ENSG00000280303, PTK2, LINC01300, ZFP41, ENSG00000264668, ENSG00000254812, ENSG00000181135, DGAT1, ARHGAP39, ENSG00000255530, DOCK8, AL158832.1, SMARCA2, MIR101-2, AL158147.1, PLGRKT, PDCD1LG2, UHRF2, KDM4C, ENSG00000289185, NFIB,
ENSG00000237137, SAXO1, RRAGA, FOCAD, FOCAD-AS1, CAAP1, IFT74-AS1, IFT74, TZMP1, NDUFB6, DNAJA1, B4GALT1-AS1, NFX1, UBE2R2-AS1, UBAP2, RN7SKP114, ENSG00000288949, UBAP1, RNA5SP282, ENSG00000229207, MYORG, ENSG00000279489, ENSG00000279083, ENSG00000287287, CCDC107,
RMRP, TPM2, CREB3, TLN1, RECK, ENSG00000215283, ZBTB5, DCAF10, RNU7-124P, ENSG00000288771, TJP2, ENTREP1, SMC5, ENSG00000268364, GDA, ANXA1, CARNMT1, GNA14-AS1, ENSG00000237529, IDNK, UBQLN1, UBQLN1-AS1, MIR7-1, HNRNPK, RMI1,
NAA35, ISCA1, DAPK1, MIR3153, MIR4290, ENSG00000289123, CENPP, NOL8, MIR4670, FAM120AOS, ZNF169, AOPEP, AL157936.1, RNU6-1160P, ZNF367, AL133477.2, ZNF510, CTSV, AL162385.2, XPA, TRMO, AL499604.1, HEMGN, ANP32B, CORO2A,
ENSG00000224001, TBC1D2, SEC61B, ALG2, RN7SL75P, NIPSNAP3A, TMEM38B, RAD23B, ENSG00000236005, ELP1, ABITRAM, CTNNAL1, TMEM245, TXN, ENSG00000225513, PTBP3, HSDL2, KIAA1958, ENSG00000230185, FKBP15, SLC31A1, RNF183, POLE3, C9orf43, RGS3,
AKNA, ENSG00000226604, AL137024.1, C5, CNTRL, RBM18, MRRF, RC3H2, RABGAP1, ENSG00000286718, RNY1P15, MIR181A2HG, ENSG00000236643, NR6A1, RPL35, ARPC5L, FXNP2, RABEPK, EEIG1, SLC25A25, CIZ1, DNM1, SLC27A4, TMSB4XP4, ODF2,
GLE1, SET, ENSG00000234705, PKN3, PTPA, ENSG00000288956, FNBP1, AL136141.1, ENSG00000289933, NUP214, AL160271.2, MED27, GTF3C5, LOC105376306, ADAMTSL2, PPP1R26-AS1, ENSG00000238058, CARD9, ENSG00000289701, ENSG00000148362, MT-TF, MT-RNR1, MT-ND1, MT-TL1, MT-TV,
MT-RNR2, MT-ND2, MT-TI, MT-TQ, MT-TM, MT-ND3, MT-ND4, MT-CO3, MT-TG, MT-TR, MT-ND4L, MT-ND5, MT-TH, MT-TS2, MT-TL2, MT-ND6, MT-CYB, MT-TE, MT-TT, MT-TP, LINC00102, TBL1X, MID1, ENSG00000289959, TCEANC,
RAB9A, GEMIN8, PIGA, PIR, ACE2, SYAP1, EIF1AX, RPS6KA3, CXorf58, APOO, ENSG00000229331, TAB3, RPGR, FTLP16, AF241728.1, ENSG00000288856, ATP6AP2, ENSG00000214018, DUSP21, KDM6A, ZNF674-AS1, ZNF674, UBA1, USP11, CXXC1P1,
FTSJ1, PORCN, PORCN-DT, EBP, ENSG00000286268, SUV39H1, AC231533.1, PQBP1, TIMM17B, MAGIX, SYP, SYP-AS1, CLCN5, ENSG00000181977, HUWE1, FAM120C, PFKFB1, RRAGB, MTMR8, AL034397.2, MIR223, HEPH, OPHN1, IGBP1, DGAT2L6,
FOXO4, CXorf65, IL2RG, ENSG00000285171, LOC107985688, NONO, ITGB1BP2, OGT, CXCR3, RPS4X, XIST, ENSG00000277577, ENSG00000291306, FTX, UPRT, PGK1, ATP7A, ENSG00000248503, BRWD3, LOC124905202, APOOL, CHM, KLHL4, ENSG00000281566, XKRX,
TRMT2B, CENPI, TIMM8A, GLA, HNRNPH2, ARMCX4, ENSG00000226056, SLC25A53, DNAAF6, NUP62CL, PRPS1, TSC22D3, NCBP2L, PSMD10, ATG4A, NXT2, ACSL4, ENSG00000289365, ENSG00000289870, SNORD96B, CAPN6, TRPC5OS, ENSG00000241743, ENSG00000237458, WDR44,
LINC01285, NKAP, ENSG00000282933, ENSG00000227541, CUL4B, ENSG00000179101, RNU7-69P, XIAP, STAG2, ENSG00000232412, SH2D1A, AIFM1, AL139234.1, GPR119, RNA5SP514, STK26, PHF6, MIR542, PABIR3, LINC02243, MMGT1, SLC9A6, ENSG00000231513, ARHGEF6, RNU6-972P,
ENSG00000225400, AL683813.1, SNORD61, RBMX, IDS, EOLA1-DT, MTM1, ARHGAP4, FAM3A, IKBKG, ENSG00000224069, F8, CLIC2
